Organism: Macaca mulatta
Source: Gene Ontology annotations
Aspect: molecular function
Evidence codes: IBA biological aspect of ancestor; IEA electronic annotation

Genes annotated directly (1):
- AGPS: enables, IBA; IEA

GO term: alkylglycerone-phosphate synthase activity
Catalysis of the reaction: 1-acyl-glycerone 3-phosphate + a long-chain alcohol = 1-alkyl-glycerone 3-phosphate + a long-chain acid anion.
Identifier: GO:0008609
Parent terms: is a transferase activity, transferring alkyl or aryl (other than methyl) groups
